Organism: Homo sapiens
Source: TFLink, small- and large-scale evidence

Targets (1479):
G3BP1, AMDHD2, MYADM, RHBDD3, UGDH, SEC23IP, C6orf120, PPA2, ALDH3A2, MICOS10, BAIAP2, SPAG9, TUBGCP4, SMIM1, ADAT2, DNAJC24, FASTKD1, SNX9, PMS1, RAB27A, STARD10, PARP16, DHODH, ABI1, PTPN4,
PPP4R2, TAOK2, VPS41, SLC25A39, MPI, DHRS2, GTF2H1, DARS1, LRP6, PRPSAP1, P2RX4, HNRNPC, NELFB, ATP7B, BCKDHB, ACTN4, STXBP4, SF3A2, GVQW3, SMC3, CLK3, MFSD11, PHAF1, TBC1D8B, GDF15,
DCP1B, DCAF6, CPLX2, PPP1R9B, DERL2, YBEY, KAT5, ARHGAP21, STX7, TRMT6, TMEM186, DAB1, PGAP6, PHPT1, SECISBP2L, MLST8, SPOP, MRPL22, MRPL4, AP3S1, MAGED2, THBS3, MCM2, KMT2E, CETN3,
EP300, FERMT2, GPR162, AFTPH, ZNF148, HDAC3, EIF1, GSTK1, ADRM1, PARL, CAGE1, AP1G2, SRP54, DHDDS, ACSS2, SLC16A6, BMP4, SIRT7, TARDBP, ZNF852, USP53, KCTD5, RBCK1, GABPA, NAA60,
CDCA2, EAPP, TRMT1L, BLOC1S5, ETV4, ODC1, KPNA4, SH3BP5L, VCPIP1, CALM2, HDAC5, PSMC2, SMURF2, BBOF1, GOLPH3, PIK3CB, AZIN1, LDB1, SSBP1, AAMP, FTO, RMND5B, GOSR2, SREBF2, TMEM8B,
SYNCRIP, EXT1, KCTD9, E2F4, ANAPC11, SLC35F5, CCDC66, CHMP7, ATP11A, ZNF251, DLG1, DNLZ, PLEKHM3, NFRKB, CTDSP1, CCDC61, HNRNPU, ENO3, MCM3AP, NUP43, MLF2, IGBP1, MAP3K11, CDR2, KRABD2,
WASF2, MANBAL, BAMBI, MLLT10, SLC39A10, ELOVL1, MOB1A, PELI1, NAIF1, ZNF629, IZUMO4, TLN1, ZCWPW1, DNAJB12, ACAP1, ARL4D, ZNF526, SSC4D, RUFY1, GLYCTK, TUBE1, C8orf44, CREB3L4, PPP2CB, AJUBA,
H3-3A, ACTR6, SEPTIN7, RGS5, PBX2, CAB39, ZCCHC2, CTSA, PFN4, TMEM70, MTX1, ZFAND2B, DIMT1, OSBPL9, HNRNPL, DLGAP5, ATP1A1, ARV1, COG3, HASPIN, ARL6IP6, STAT2, RPGRIP1L, RGL2, CST3,
SLC25A17, MICOS10-NBL1, ZNF781, DNAJC25-GNG10, ZCCHC24, PHF7, H2AC6, TLNRD1, LRRD1, PRKD3, ZFP36L1, PSMD4, DDX5, FDFT1, SRSF3, KLHL27, MEGF8, GATC, AMN, CENPBD1P, GTF3C6, HYOU1, USP39, HYAL3, VPS72,
XBP1, CPAMD8, ZNF766, CENPW, MARCHF9, RPL7L1, ITPR1, VWA7, DICER1, FAAP100, PPP1R35, EPCIP, CDK13, STMN1, SETD5, CRYZL1, TMEM94, ZNF768, TIMP3, CEP63, OSR2, LSM5, BBC3, ARHGEF2, PTPN12,
ATF5, NGRN, LRRC8B, MIDN, TGFBR1, PPP3R1, RIPK2, AGPAT2, DMAP1, MTX2, AFF1, TLK1, ZNF442, EWSR1, NUP54, DYNLT1, ELOC, CDK19, WDR74, STT3B, CDKN2AIP, TIA1, ZNF16, CENPQ, ETFB,
ZPR1, YY1AP1, SLC25A10, HK2, CCDC51, KDM4A, ATG16L2, DEDD2, CASP2, MOB3A, HINT2, RPL13, TRNP1, ACADM, ALG6, CCDC137, DDIT4, BCAM, PBRM1, USP40, CEBPG, CAPN10, EPC2, PEX3, LNPK,
ZNF7, SGCE, ACOT13, MZF1, ZNF830, CHN2, PEG10, MAZ, HDAC7, ALDH18A1, MTG2, UPF2, HROB, DNAJC13, ATG5, PUM2, DNMT3A, RUSF1, ZKSCAN2, OSTC, BAZ2B, SMARCE1, UBN1, PPP2R5E, FGFR1OP2,
RMI1, RAB3GAP2, MDM2, PRR7, EIF5, MTOR, RSF1, DSC2, SRM, RCE1, MTRNR2L12, ZNF397, CPNE1, SNORC, TBC1D16, MNAT1, NDUFAF1, IGF2BP3, TMEM150A, INO80C, CHTF8, SUMF2, SEC23A, BLOC1S5-TXNDC5, NKX3-1,
MED6, TPRA1, AP3D1, GGCT, TTC7A, RAPGEF6, ZIM2, SPOPL, SLC2A4RG, KHDC4, CCDC57, PRRC1, SRCIN1, FHOD1, MARS1, APC, H2BC5, PDIA5, PIK3C2A, RIC8B, MRPL44, HEXIM1, MRPS31, EPHA2, SUMO1,
ATN1, MADCAM1, MXRA7, ICE2, GOLGA8B, NAT9, CNST, MSI2, ADARB1, HSP90B1, ZNF276, THAP12, CRIP3, PIGO, NUP62, ATP6V1H, PHTF1, CHD3, MAP3K1, POLR2A, PEG3, C6orf62, BMPR2, DCLRE1A, THAP1,
TRAPPC10, VPS28, PALB2, ENC1, ZNF565, ZNF248, RPS27A, GPN1, ZSCAN29, AHR, RPS6, TMEM209, TRMT61B, MAP2K6, SNX1, FAN1, SCAF8, PTPRH, TFB2M, ERVK3-1, NUP160, INTS12, CAMKK2, ARHGAP1, CSKMT,
TSPYL2, FAT1, STX1B, OGFOD2, ABCC12, JUND, DCTN1, PPME1, FBLN1, HNRNPR, IQCN, PKM, CHD2, DERPC, HAAO, GADD45GIP1, TMEM63B, KCTD3, TGIF1, PTK2B, DRC4, PKIG, CHCHD5, USP42, PPP6R3,
ELOA, ITFG1, DCAF7, ATP5PF, LEMD1, SEC63, TSC1, ATF4, DDX59, CUL1, DNAJC25, ELF1, NOS3, LAMTOR4, C5orf24, DPM3, MCF2L, NT5DC2, CPS1, ARRB1, CD276, MT-ND3, NEURL2, PRKAB1, GNL3,
POLDIP3, SH2B1, DDX3Y, NUDT8, ERC1, IMP3, UCHL3, PNRC1, RALA, NDUFV3, LGR4, COX7A2, CWC22, UBA52, METTL16, PSMD12, EEF1A1, AIFM1, MCMBP, TMA7, RTEL1, FUBP3, TMEM230, TASP1, DALRD3,
WDSUB1, RAD52, RAB2B, CLHC1, CCDC125, MSMO1, ANAPC4, SLC16A10, ITGAE, NAA50, KLHL20, COMMD6, PCGF1, HOOK2, ITPA, KBTBD3, RAB10, CDCA4, TTC5, HMGN2, TNFAIP8, ESPN, FAM8A1, POLR2E, KRIT1,
WDR55, ANKIB1, CORO1C, RAB33B, MAP2K2, MYL6, SETD2, MDM4, KANSL1, SMG9, PSME4, TRAPPC6A, PPIH, TNXB, PSMG4, PREX1, HNRNPH3, CCDC88A, UQCC6, OLA1, POLDIP2, RUNX1, WDR45B, TCEA3, GUSB,
MERTK, SACK1D, MAN1A1, STK4, NUFIP2, SNAP47, FBXO36, SLC25A25, NXT1, GAPDH, MRPL12, CHMP3, ZRANB2, NDUFAB1, GTF2H2C, MEPCE, AHI1, CSAD, PNKD, MRM1, CTNNBIP1, SHMT1, FTL, OSBPL11, GJB1,
C8orf88, ATG12, LRRC46, YTHDC1, VEGFA, C16orf95, ATF6B, BUD31, TGOLN2, PDE7A, ECHDC1, PGAM1, CBLB, DLL3, TM7SF2, PCGF2, FOXO3, FAM135A, TUBG2, KHDRBS3, GPATCH2L, METTL9, PHKB, ORC2, GNL1,
WSB2, UBFD1, MSX1, GPR137, FAM149B1, SLC37A3, ZEB1, POFUT3, XRCC5, MCM7, ACAT2, DCAF16, PRR3, GSK3B, PTPN23, UQCC5, ANKMY1, ACSM5, PLK1, STRBP, SYT7, HOOK1, TOM1, TUBA1C, TRIM35,
RRP15, SCO2, MPC2, MRPL14, DPP4, MSRB2, PYCR1, SHISA5, MTIF2, RPL6, TBCE, H4C1, HNRNPF, SMUG1, MT-ND6, MACROH2A1, NAA35, SLC41A3, GET3, CCDC82, SLC39A3, TDP2, FBXO4, ZFYVE19, FUBP1,
SBNO1, TOMM40L, TMEM123, HIRIP3, KLHL12, VSIG10L, ECD, PGM3, NDUFS6, RIT1, ZNF584, RASSF4, SHLD2, IST1, TAF13, STARD9, MTF2, TSLIG3B, CLIC1, ZNF18, EIF4A1, PPCDC, CFAP410, ETFRF1, STRN,
ZNF574, ZFP91-CNTF, RNF43, NUDT3, VARS2, XIAP, GMNN, TFG, CCDC12, TRIP10, SWT1, HIBCH, WAPL, ATE1, IFT70B, CAP2, ALG14, RFX5, C11orf98, RBBP5, UBE2G2, BRPF3, RPS19, INHBE, IQCH,
ZNF8, STARD13, UBE2Z, MT-CO1, KPTN, ZSCAN26, VPS4B, ZSCAN20, CAMK2N1, AGFG2, TM9SF3, CLASP1, INTS10, EPHX2, XPO6, SEC22C, UTP4, NDEL1, HGH1, PCBP4, NOL3, SPHK2, METTL2A, SCRIB, UQCC1,
B3GALT4, DDHD1, GLMN, HNF4A, SLC41A2, STAT3, DTYMK, GTF2H4, HEXIM2, MYNN, DSP, MTRNR2L10, RPL17-C18orf32, RPL17, CEP85, RNF38, ARSJ, SDR39U1, NAA30, CNNM3, IL4I1, FLOT2, THRAP3, SRSF2, PIM3,
TVP23B, IFITM10, MRPS24, FYRD1, NHERF1, POLR1B, JRKL, ANKAR, SNRPB, CALM3, DBI, NT5C, MMUT, SYPL1, TRAF7, PRICKLE4, BAP1, PAXBP1, MIS12, EIF4A2, PLSCR4, UGP2, ATG14, ARF6, NCOA5,
ANAPC5, GSTA4, SPATA1, ABCF1, TRIM55, DCAKD, TOX4, ZNF644, RSU1, C2orf76, TRAM2, DNAI4, MRPL36, DDX18, ARL6IP1, SUCLG2, CREBL2, MAGI3, TMEM35B, EDC4, SRC, CENPL, MYC, COPZ1, ZNF444,
FLOT1, GREB1, DAGLA, POLR1F, GGT7, CEP250, INTS14, INTS6, NOP58, HNRNPAB, OPA1, ASAH2B, UBE2R2, ANXA4, MSRB1, CLTC, ANKRD10, HS2ST1, ACAP2, DYRK3, STK35, METTL13, RBSN, SCAMP3, ARF3,
C17orf58, CAPS2, CTSD, AAMDC, MYL6B, DNAI7, BZW1, PIGB, FAM229B, MAIP1, DAXX, CEBPB, NDUFAF3, AS3MT, MBD2, RNASEK-C17orf49, MEX3C, ZFYVE16, THOC5, PLK2, CTXN1, MRO, RMDN1, RPAP2, ARFRP1,
ARIH1, SLC25A35, ATOX1, TYSND1, CAMK2D, TNFRSF21, ASXL2, PRPF40A, ARL5B, EEIG1, SNX15, PFN1, VIRMA, ASPH, CALM1, ZSWIM9, DDX1, UXT, ATXN1L, SEPHS1, CKLF, RNF14, ERMP1, CRLS1, ZNF653,
TAF4, CNOT8, GFI1B, SAMD8, STK36, PIP5KL1, NDUFAF5, FABP1, TMEM218, HAPSTR1, NHERF2, TRIM39, VMA12, CNIH3, MYLIP, WASHC4, ATP6V1A, IFT88, NDE1, ZFP30, INSIG2, RHOT2, PA2G4, COX10, H2BC9,
SPATS2L, ABTB1, EIF5A, EARS2, EXOSC6, ALG10, SLC39A4, HSP90AB1, AARS1, DEF6, ZNF561, ZFP62, MCFD2, TAF2, GLUD1, SLC6A14, CA5A, INTS13, HNRNPA0, PTPDC1, PEX6, MTRNR2L1, S100PBP, HEBP2, RNF207,
ATL2, SIVA1, ID1, PDF, HERC1, DNAJC28, DAP3, BUD13, ERRFI1, DPP9, TSPAN4, NUF2, NTM, PIGL, CAMSAP3, MYO10, MRPS18B, TSKU, ZC3H6, PRADC1, TACO1, DR1, MEF2D, MSH3, IPO5,
GGNBP2, MT-ND4, HMCES, YJU2B, MMADHC, MCM8, TRIM29, GRIPAP1, STC2, SPRY1, HBP1, PCK2, CCNL1, BCL2L2, USP10, PNPLA8, EFHC1, IPO11, NSMCE1, FGGY, ATXN2, MRPS15, LAMP1, GLYR1, PCBP2,
YAE1, PDCL3, UNC13D, UTS2B, CPEB2, MTA3, PRKAR1A, ZMYND8, CYP4F11, RNF34, ARL15, TFRC, TRIAP1, HNRNPDL, SPG11, COL9A3, SKIDA1, CORO1B, DNAJB4, APOC2, CCDC148, MTRNR2L8, CLEC1A, SMOX, FAM3B,
SNRPA1, CD164, DUSP1, PARD6B, LRRC27, WDR27, XPO7, SLC25A29, GCKR, UNC45A, HPN, ABT1, TNFRSF25, FAM111A, ZNF274, CAPRIN2, MAT2B, DHX34, STIM2, BAG2, WDR59, PTP4A1, BRMS1L, SLX4IP, SLC38A2,
MAP3K12, SLFN5, PPIL4, LSR, DRC8, PPIL2, EZH2, CNDP2, MAP1LC3B, KPNB1, REV3L, DHRS3, COX11, TSSC4, SLC25A36, MED13, URM1, DSE, METAP2, BMP2K, CKLF-CMTM1, SLC16A3, ZNF562, PDXDC1, RPUSD2,
MTA1, TMA16, SYCE3, JAG1, PLXNB1, C5orf34, UFC1, AKIRIN2, GRB7, THNSL1, AAK1, NAA80, C20orf96, GSTCD, SLC24A1, ESF1, ZNF26, KDM3A, SFT2D3, ABCB9, ZNF579, PLD3, TUBB, TTC17, FNTA,
ATP2A2, DIPK2A, RHBDF2, SETD1A, ZC3H3, NLRX1, STMN3, TXNIP, NEDD9, LCK, PKP4, MED1, RALBP1, DHFR, SUCO, SOD2, CCSAP, RBM34, MRPL33, HNRNPK, LBR, NAGLU, ABHD14B, CAPN15, LIMS1,
HMGB2, DNAJB1, TCAIM, TACC1, NAE1, ACLY, HNRNPLL, MED4, MT-ND1, LPXN, CYC1, MPV17, PON2, PAXIP1, BTBD1, ACYP2, C2CD3, PIP4K2B, LNPEP, CDH24, CXADR, TRIP12, ARFGEF2, DTD2, OCLN,
SMARCAL1, ERBIN, FBXW11, PLS1, MARF1, MRPL50, E2F3, SMC4, FRS3, GTPBP8, FBXO5, CEBPA, SMPD4, MTCH1, CBX4, ITGB5, MAP7D1, OAZ1, PRMT6, KRABD5, ZNF771, THUMPD3, SPRYD3, USF2, RIN2,
LZTS3, FBXW2, WASL, RTN4, FZD9, ATXN2L, PTPA, YIF1A, MOB4, SF3B1, C1orf50, ABCF3, PPIG, RNASEK, SQLE, IPO9, DNAJC14, FTCD, SP3, ZBTB4, HAMP, WDR1, STYX, GDPD5, HSD17B8,
AP1S3, SLC19A2, RGS2, NHLRC2, AASDHPPT, ZNF425, ATAT1, JAGN1, SELENOF, OXSR1, NFKBIA, YARS1, MTHFSD, LMTK2, ORMDL1, UBXN1, CIRBP, ACTG1, CDKN1A, TERF2, CMC1, MT-ATP8, MCOLN1, MLLT6, ANAPC13,
DNASE1L2, B3GALNT2, MAFF, BFSP1, HLA-DMA, MTMR12, MICB, BRD2, RPL29, ADAM10, LANCL1, PLOD2, UBB, PPIL3, SPTY2D1, CCDC183, SUPT16H, ENO1, RND1, MKKS, CLEC16A, ZNF286A, FAM228B, ATP5MC1, LRRC23,
FOSB, HMGA1, AP4M1, PPP6R1, ZNF281, CARS2, MED13L, GABARAP, UBE2D3, OXLD1, ZNF607, STAMBP, SRSF1, ARID2, ITSN1, ANTXR2, NUS1, NABP1, XPR1, USP31, NUCB2, RPL3, TEF, VEZF1, MT-CO3,
ZNF572, PPIA, ACKR2, AAGAB, MGST1, ISL2, MT-CYB, JKAMP, ALG11, LAMTOR5, TTC13, EBAG9, WDR48, PLEKHH1, ZNF507, DPY19L3, KLHL8, RXFP4, ADI1, DCAF11, L3HYPDH, NSRP1, FAM3C, IFIH1, RWDD2A,
ZNF146, RELL2, DDX17, BTBD10, PLSCR1, SLC39A13, ANGPTL4, INO80E, CCT6B, PROX1, CHST13, P3H1, CALD1, STK11, MZT2B, SH3D19, SMDT1, PDCD6IP, NSUN6, ERICH1, PWP1, USP49, PARS2, DNAJB9, ZNF684,
KAT6A, ATP13A4, ZNF740, NOP56, TSPYL1, WBP1L, APOC4, BLOC1S3, ARRDC3, SFT2D1, CYCS, MED15, NEU1, MALT1, DHX30, NCBP2AS2, TMEM183A, EDEM3, AGMAT, ZNF189, EFNA1, TADA1, ENOPH1, ACY1, SRGAP3,
RASIP1, GCA, ALYREF, SEC22B, RNF103, IQUB, HEATR1, SIPA1L1, MT-ATP6, VPS45, TSLIG3A, SLC38A12, IGF2, GMPPA, TAOK1, PPFIBP1, NSD3, CISD2, PKN2, VPS33A, PPP1R8, CHMP4A, CCDC121, TPD52L2, HPS5,
MIR1915HG, STRAP, DNAJC17, VPS26A, MEN1, SPHK1, NSG2, CAPN7, RTKN, EXOSC3, ZDHHC5, NUCLEOLIN, ELK4, ROCK2, GXYLT1, SLC9A1, MEIS2, PCLAF, PHYHD1, FNIP1, C19orf47, PIGBOS1, ZNF398, CEP78, SIL1,
ERCC1, NDUFS8, MRPS33, TCF25, MEMO1, FXR2, THAP5, OTX1, KIF1B, WTAP, NQO2, TK2, ATP23, TBX3, MPND, CCT7, ANKRD17, AXIN2, RPS15A, TOB2, HNRNPA1, R3HCC1L, NCBP2, H2AX, RPS9,
TRIP4, XPO1, TCP11L2, IDNK, DPY19L4, DLD, MRS2, DLGAP4, PHKG2, HSP90AA1, TYW5, UBE2S, RPL18A, PRKAB2, AMACR, ANGEL2, EPS8, TMEM267, ENKUR, FBXL19, ZFP91, UBC, RLF, FBRS, CLIC4,
RIOK1, TSN, ARHGEF25, PPP1R12C, DCTN5, B3GNT8, HYCC1, TBC1D19, PPP1R10, GIPC2, TMCO1, EEF1AKMT1, MT-ND2, A2M, SMAD2, NIF3L1, WDTC1, RBM28, EHBP1, EIF4G2, FSTL3, DDX19B, DSTN, MRPS21, LIG1,
MRPL10, ZKSCAN1, PGM2, ADAT1, MRPL19, CRB3, TMPRSS3, PRMT1, PMM2, KNSTRN, CEP95, ASPSCR1, FBXO30, PPARG, TP53INP1, TMEM18, NCAPG, WDR26, ING1, UBR3, GABPB1, NUDT9, RRBP1, MRPS14, IL7,
CCDC97, PLEKHA3, EPB41L5, MBD1

Transcription factor: HNRNPH1 (heterogeneous nuclear ribonucleoprotein H1)
